# FOXA3 (forkhead box A3)

Organism: Homo sapiens
Source: TransmiR v3, ChIP-seq

Level 1: binding at a predicted promoter (152):
hsa-mir-4468, hsa-mir-7151, hsa-mir-7704, hsa-mir-6868, hsa-mir-7161, hsa-mir-6856, hsa-mir-6752, hsa-mir-6806, hsa-mir-487b, hsa-mir-4692, hsa-mir-12136, hsa-mir-606, hsa-mir-6889, hsa-mir-3649, hsa-mir-4649, hsa-mir-4526, hsa-mir-6745, hsa-mir-8082, hsa-mir-5190, hsa-mir-29b-2, hsa-mir-10397, hsa-mir-548h-2, hsa-mir-8085, hsa-mir-4734, hsa-mir-5684,
hsa-mir-544a, hsa-mir-608, hsa-mir-1184-1, hsa-mir-16-1, hsa-mir-626, hsa-mir-1302-10, hsa-mir-3605, hsa-mir-6744, hsa-mir-3200, hsa-mir-1185-2, hsa-mir-3157, hsa-mir-12122, hsa-mir-4761, hsa-mir-1243, hsa-mir-4728, hsa-mir-6859-2, hsa-mir-1185-1, hsa-mir-621, hsa-mir-6715b, hsa-mir-6737, hsa-mir-3613, hsa-mir-4515, hsa-mir-26b, hsa-mir-676, hsa-mir-1252,
hsa-mir-6750, hsa-mir-4793, hsa-mir-4696, hsa-mir-6867, hsa-mir-6772, hsa-mir-4642, hsa-mir-3976, hsa-mir-6787, hsa-mir-4256, hsa-mir-562, hsa-mir-4654, hsa-mir-649, hsa-mir-146a, hsa-mir-4437, hsa-mir-106b, hsa-mir-486-1, hsa-mir-564, hsa-mir-4503, hsa-mir-5582, hsa-mir-4726, hsa-mir-6773, hsa-mir-556, hsa-mir-6753, hsa-mir-1302-3, hsa-mir-1301,
hsa-mir-4672, hsa-mir-629, hsa-mir-1304, hsa-mir-6512, hsa-mir-6784, hsa-mir-1305, hsa-mir-8075, hsa-mir-5688, hsa-mir-6749, hsa-mir-340, hsa-mir-5093, hsa-mir-1827, hsa-mir-5187, hsa-mir-101-2, hsa-mir-7973-1, hsa-mir-589, hsa-mir-25, hsa-mir-26a-2, hsa-mir-11401, hsa-mir-339, hsa-mir-4781, hsa-mir-93, hsa-mir-3145, hsa-mir-885, hsa-mir-616,
hsa-mir-5694, hsa-mir-3142, hsa-mir-6771, hsa-mir-15a, hsa-mir-671, hsa-mir-6842, hsa-mir-5192, hsa-mir-539, hsa-mir-12128, hsa-mir-9898, hsa-mir-381, hsa-mir-548s, hsa-mir-549a, hsa-mir-6883, hsa-mir-153-2, hsa-mir-6738, hsa-mir-4678, hsa-mir-3921, hsa-mir-6835, hsa-mir-595, hsa-mir-1538, hsa-mir-642a, hsa-mir-6814, hsa-mir-3171, hsa-mir-580,
hsa-mir-3194, hsa-mir-3148, hsa-mir-6775, hsa-mir-4713, hsa-mir-655, hsa-mir-7845, hsa-mir-5707, hsa-mir-3664, hsa-mir-153-1, hsa-mir-889, hsa-mir-4659b, hsa-mir-7-3, hsa-mir-548v, hsa-mir-5197, hsa-mir-4633, hsa-mir-4317, hsa-mir-6730, hsa-mir-29c, hsa-mir-6886, hsa-mir-3150b, hsa-mir-4648, hsa-mir-612, hsa-mir-9986, hsa-mir-3680-2, hsa-mir-1284,
hsa-mir-6762, hsa-mir-107

Level 2: binding at a promoter supported by high-throughput data (75):
- hsa-mir-630
- hsa-mir-6766
- hsa-mir-3181
- hsa-mir-4512
- hsa-mir-4721
- hsa-mir-4750
- hsa-mir-6878
- hsa-mir-3189
- hsa-mir-3136
- hsa-mir-647
- hsa-mir-4774
- hsa-mir-3611
- hsa-mir-18a
- hsa-mir-6783
- hsa-mir-5089
- hsa-mir-92a-1
- hsa-mir-3128
- hsa-mir-4485
- hsa-mir-1914
- hsa-mir-3130-2
- hsa-mir-609
- hsa-mir-375
- hsa-mir-552
- hsa-mir-3115
- hsa-mir-933
- hsa-mir-548d-1
- hsa-mir-5094
- hsa-mir-590
- hsa-mir-499a
- hsa-mir-19b-1
- hsa-mir-4727
- hsa-mir-6879
- hsa-mir-4506
- hsa-mir-192
- hsa-mir-4744
- hsa-mir-2355
- hsa-mir-21
- hsa-mir-6759
- hsa-mir-5009
- hsa-mir-5001
- hsa-mir-4448
- hsa-mir-591
- hsa-mir-4438
- hsa-mir-4646
- hsa-mir-6834
- hsa-mir-762
- hsa-mir-2909
- hsa-mir-3150a
- hsa-mir-1278
- hsa-mir-6516
- hsa-mir-6859-3
- hsa-mir-6804
- hsa-mir-17
- hsa-mir-3651
- hsa-mir-20a
- hsa-mir-3680-1
- hsa-mir-3160-1
- hsa-mir-6803
- hsa-mir-194-2
- hsa-mir-5692b
- hsa-mir-6802
- hsa-mir-6748
- hsa-mir-6780a
- hsa-mir-3912
- hsa-mir-6869
- hsa-mir-7111
- hsa-mir-4435-1
- hsa-mir-6816
- hsa-mir-6873
- hsa-mir-5091
- hsa-mir-19a
- hsa-mir-4451
- hsa-mir-3146
- hsa-mir-877
- hsa-mir-1303
